protein secretion by platelet (GO:0070560)
Homo sapiens, miEAA, GO Annotations indirect mature

microRNAs (32):
hsa-miR-1-3p, hsa-miR-1249-5p, hsa-miR-1250-3p, hsa-miR-149-5p, hsa-miR-153-5p, hsa-miR-183-3p, hsa-miR-1914-3p, hsa-miR-23b-3p, hsa-miR-3127-5p, hsa-miR-3180-5p, hsa-miR-3616-5p, hsa-miR-3918, hsa-miR-3923, hsa-miR-4452, hsa-miR-4659a-3p, hsa-miR-4659b-3p, hsa-miR-4795-5p, hsa-miR-484, hsa-miR-5194, hsa-miR-520a-5p, hsa-miR-525-5p, hsa-miR-5696, hsa-miR-573, hsa-miR-579-3p, hsa-miR-6515-5p,
hsa-miR-664b-3p, hsa-miR-6738-5p, hsa-miR-6782-5p, hsa-miR-6797-5p, hsa-miR-6875-3p, hsa-miR-7847-3p, hsa-miR-93-3p
